Organism: Bos taurus
Source: Gene Ontology annotations
Aspect: cellular component
Evidence codes: IEA electronic annotation

Genes annotated directly (1):
- CCNA2: part of, IEA

GO term: cyclin A2-CDK1 complex
A protein complex consisting of cyclin A2 and cyclin-dependent kinase 1 (CDK1). Cyclins are characterized by periodicity in protein abundance throughout the cell cycle. Cyclin-dependent kinases represent a family of serine/threonine protein kinases that become active upon binding to a cyclin regulatory partner.
Identifier: GO:0097122
Parent terms: is a cyclin-dependent protein kinase holoenzyme complex
